somatic transgene silencing variant WBPhenotype:0001595
Caenorhabditis elegans, WormEnrichr library RNAi Phenotypes WormBase 2018

Set type: genes associated with a phenotype

Genes (100):
aco-2 cdl-1 cfim-1 cin-4 cpf-2 cpsf-2 cth-2 dcr-1 ddx-15 dpy-20 drh-1 E02H1.1 eif-2Bgamma ekl-1 F26E4.4 fubl-1 gfl-1 haf-4 hda-3 hrpu-2 idha-1 ima-3 imb-2 ints-1 ints-4
isw-1 kin-10 kle-2 let-630 lin-5 M03C11.3 marc-2 mes-4 mfap-1 mog-7 mrg-1 mrpl-24 mtk-1 mut-15 mut-16 mut-7 nap-1 ncbp-2 ncl-1 npp-1 npp-16 npp-9 paa-1 pop-1 pqn-70
prp-17 prp-21 ran-3 rba-1 rde-1 rde-4 rha-2 rnp-2 rpl-23A.2 rsd-2 rsp-7 ruvb-1 ruvb-2 sago-1 sams-3 sams-4 sams-5 sek-3 set-16 set-33 sin-3 skr-1 slc-25A42 smg-2 smut-1
snr-7 spd-5 T19B4.5 T23D8.3 T24B8.7 T25G3.3 tceb-3 tcer-1 tgs-1 top-2 uri-1 vha-11 vha-3 vsra-1 W06E11.1 xpo-2 Y61A9LA.10 zfp-1 zfp-3 zipt-11 ZK1127.3 ZK1127.4 ZK1127.5 ZK1127.6 znf-622
